# PMC7528462-12863 2020 920 MOESM6 ESM.xlsx-VEP FPD HS-Unnamed 18 MAP3K14

Organism: Homo sapiens
Source: Enrichr library Rummagene kinases
Set type: gene sets mined from supplementary tables of open-access papers
Resource: https://rummagene.com/

Genes (43):
CASP9, PITPNC1, PPP6R3, NECAP2, RHOT1, ZC3H11A, SZRD1, NECTIN1, POU2AF1, CPT1A, SLC16A4, EPHB2, ZDHHC8, FHAD1, FGGY, LGR6, EFHD2, TBC1D22B, COMT, ELMO1, UBE2E2, CUX1, MAPK14, PIM1, ARVCF,
LHFPL5, GAL, TNRC6C, HM13, RHBDL3, SKI, LAMB3, LAMTOR5, DERL2, SEPTIN9, PROK1, NR1D2, KCNH8, ZC3H11B, CAMKK1, IGF2, AOAH, TESMIN

Study: PMC7528462
